Pathway: Gluconeogenesis from L-Malic Acid
Species: Homo sapiens
Database: SMPDB, Enrichment Map gene sets
Identifier: SMP0000839

Genes (20):
- dctA
- dcuB
- dcuC
- eno
- fbaA
- fbaB
- FBP1 (fructose-bisphosphatase 1)
- gapA
- glpX
- gpmI
- KITLG (KIT ligand)
- MAEA (macrophage erythroblast attacher, E3 ubiquitin ligase)
- maeB
- pckA
- pgi
- ppsA
- PRKG1 (protein kinase cGMP-dependent 1)
- tpiA
- ybhA
- yggF
